Organism: Homo sapiens
Source: Enrichr library Rummagene kinases
Set type: gene sets mined from supplementary tables of open-access papers
Resource: https://rummagene.com/

Genes (39):
- ATR (ATR checkpoint kinase)
- BCL2 (BCL2 apoptosis regulator)
- BORCS8-MEF2B (BORCS8-MEF2B readthrough)
- BRCA1 (BRCA1 DNA repair associated)
- CARD11 (caspase recruitment domain family member 11)
- CDC42 (cell division cycle 42)
- CDKN1B (cyclin dependent kinase inhibitor 1B)
- CHEK2 (checkpoint kinase 2)
- CTNNB1 (catenin beta 1)
- DOCK2 (dedicator of cytokinesis 2)
- EPHB4 (EPH receptor B4)
- ETV5 (ETS variant transcription factor 5)
- FANCE (FA complementation group E)
- FGF14 (fibroblast growth factor 14)
- FGFR4 (fibroblast growth factor receptor 4)
- GID4 (GID complex subunit 4 homolog)
- HGF (hepatocyte growth factor)
- IGF1R (insulin like growth factor 1 receptor)
- ITK (IL2 inducible T cell kinase)
- KEAP1 (kelch like ECH associated protein 1)
- MAML1 (mastermind like transcriptional coactivator 1)
- MEF2B (myocyte enhancer factor 2B)
- MSH2 (mutS homolog 2)
- NF1 (neurofibromin 1)
- NPM1 (nucleophosmin 1)
- PARP1 (poly(ADP-ribose) polymerase 1)
- PHF6 (PHD finger protein 6)
- PNRC1 (proline rich nuclear receptor coactivator 1)
- PTPN11 (protein tyrosine phosphatase non-receptor type 11)
- RAD52 (RAD52 DNA repair protein)
- ROBO2 (roundabout guidance receptor 2)
- SF3A1 (splicing factor 3a subunit 1)
- SMARCA4 (SWI/SNF related BAF chromatin remodeling complex subunit ATPase 4)
- SRC (SRC proto-oncogene, non-receptor tyrosine kinase)
- TBX3 (T-box transcription factor 3)
- TOP1 (DNA topoisomerase I)
- VHL (von Hippel-Lindau tumor suppressor)
- ZRSR2 (zinc finger CCCH-type, RNA binding motif and serine/arginine rich 2)
- ZRSR2P1 (ZRSR2 pseudogene 1)

Gene set: PMC5684533-mmc2.docx-0-ABL1 ABL1
Study: PMC5684533
